Organism: Mus musculus
Source: Enrichr library MGI Mammalian Phenotype Level 4 2024
Set type: genes associated with a phenotype
Resource: http://www.informatics.jax.org/

Genes (32):
- Cbx2 (chromobox 2)
- Ccn2 (cellular communication network factor 2)
- Cdx1 (caudal type homeobox 1)
- Chtop (chromatin target of PRMT1)
- Fgfrl1 (fibroblast growth factor receptor-like 1)
- Foxc1 (forkhead box C1)
- Fstl1 (follistatin-like 1)
- H13 (histocompatibility 13)
- Hoxd1 (homeobox D1)
- Hoxd3 (homeobox D3)
- Hoxd4 (homeobox D4)
- Kat6a (K(lysine) acetyltransferase 6A)
- Kmt2a (lysine (K)-specific methyltransferase 2A)
- Tbx1 (T-box 1)
- Mbtd1 (mbt domain containing 1)
- Mllt3 (myeloid/lymphoid or mixed-lineage leukemia; translocated to, 3)
- Nkx3-2 (NK3 homeobox 2)
- Npr2 (natriuretic peptide receptor 2)
- Pax1 (paired box 1)
- Pds5a (PDS5 cohesin associated factor A)
- Pkdcc (protein kinase domain containing, cytoplasmic)
- Polb (polymerase (DNA directed), beta)
- Psip1 (PC4 and SFRS1 interacting protein 1)
- Rarg (retinoic acid receptor, gamma)
- Ring1 (ring finger protein 1)
- Rpl38 (ribosomal protein L38)
- Ski (ski proto-oncogene)
- Sp3 (trans-acting transcription factor 3)
- T (brachyury, T-box transcription factor T)
- Tbx15 (T-box 15)
- Tbx6 (T-box 6)
- Wnt9a (WNT family member 9A)

Set: Abnormal Cervical Atlas Morphology MP:0004607
